Relations of Homo sapiens DPY19L1 in curated interaction databases, through Pathway Commons

DPY19L1 interacts with ACBD3 (IntAct) [PMID 23572552]; APLNR (IntAct/BioGRID) [PMID 28514442, 33961781]; ATP13A3 (BioGRID) [PMID 33961781]; ATP2A1 (BioGRID) [PMID 34079125]; ATP2A3 (BioGRID) [PMID 33961781]; AVPR2 (BioGRID) [PMID 33961781]; BTN3A3 (BioGRID) [PMID 33961781]; C3orf52 (BioGRID) [PMID 33961781]; CANX (BioGRID) [PMID 35271311]; CD3E (BioGRID) [PMID 33961781]; CD70 (BioGRID) [PMID 33961781]; CD79B (IntAct/BioGRID) [PMID 28514442, 33961781]; CDRT15 (IntAct/BioGRID) [PMID 26186194, 28514442, 33961781]; CHRNB2 (BioGRID) [PMID 33961781]; CHST5 (BioGRID) [PMID 33961781]; CHST8 (BioGRID) [PMID 33961781]; CLEC4E (BioGRID) [PMID 33961781]; CMKLR1 (BioGRID) [PMID 33961781]; COQ2 (IntAct/BioGRID) [PMID 29128334]; COX15 (IntAct/BioGRID) [PMID 29128334]; CRELD1 (BioGRID) [PMID 33961781]; CYB5B (BioGRID) [PMID 33961781]; CYS1 (BioGRID) [PMID 33961781]; E2F1 (IntAct) [PMID 34591642]; EZH2 (BioGRID) [PMID 27634302].
DPY19L1 interacts with GP9 (BioGRID) [PMID 33961781]; GPR45 (BioGRID) [PMID 33961781]; HEATR3 (BioGRID) [PMID 33961781]; HS2ST1 (BioGRID) [PMID 33961781]; HSCB (IntAct/BioGRID) [PMID 28380382]; IFNLR1 (BioGRID) [PMID 33961781]; IGDCC4 (BioGRID) [PMID 33961781]; ISG15 (BioGRID) [PMID 33024031]; LDLRAD4 (IntAct/BioGRID) [PMID 26186194, 28514442, 33961781]; LIME1 (BioGRID) [PMID 33961781]; LRRC55 (BioGRID) [PMID 33961781]; LYPD3 (IntAct/BioGRID) [PMID 26186194, 28514442, 33961781]; NEK9 (BioGRID) [PMID 36736316]; OPALIN (BioGRID) [PMID 33961781]; OTULINL (BioGRID) [PMID 31056421]; PBXIP1 (BioGRID) [PMID 33961781]; PIGH (BioGRID) [PMID 33961781]; RNF4 (BioGRID) [PMID 29180619]; RPN1 (BioGRID) [PMID 34079125]; SCN3B (IntAct/BioGRID) [PMID 28514442, 33961781]; SCNN1D (IntAct/BioGRID) [PMID 28514442, 33961781]; SEC62 (BioGRID) [PMID 34079125]; SEMA7A (IntAct/BioGRID) [PMID 28514442, 33961781]; SLC1A1 (BioGRID) [PMID 33961781]; SLC22A9 (IntAct/BioGRID) [PMID 28514442, 33961781].
DPY19L1 interacts with SLC24A3 (BioGRID) [PMID 33961781]; STUM (BioGRID) [PMID 33961781]; SUZ12 (BioGRID) [PMID 27634302]; TCTN2 (IntAct/BioGRID) [PMID 28514442, 33961781]; TCTN3 (IntAct/BioGRID) [PMID 26638075]; TGOLN2 (BioGRID) [PMID 35696571]; THBS2 (IntAct/BioGRID) [PMID 28514442]; TMEM184A (BioGRID) [PMID 33961781]; TNFRSF8 (IntAct/BioGRID) [PMID 28514442, 33961781]; TP53 (BioGRID) [PMID 32807901]; TRIM67 (BioGRID) [PMID 36215168]; TTYH1 (BioGRID) [PMID 33961781]; UPK1A (IntAct/BioGRID) [PMID 28514442]; VDAC1 (IntAct/BioGRID) [PMID 29128334]; VIPR1 (BioGRID) [PMID 33961781]; ZRANB1 (BioGRID) [PMID 35944360].